GO0009620 response to fungus
Mus musculus, miEAA, miRWalk GO mature

microRNAs (2):
- mmu-miR-125b-5p
- mmu-miR-29b-3p
